Peripheral Axonal Neuropathy
Homo sapiens, Enrichr library GeDiPNet 2023

Set type: genes associated with a disease
Resource: http://gedipnet.bicnirrh.res.in/

Genes (77):
KCNJ11 POLG2 DARS2 ZFYVE26 MTRFR SETX ABCA1 SLC12A6 TRIM2 KLC2 TRIP4 TWNK RYR1 SPG11 COA7 TDP1 DGUOK KRAS VPS13D KIF5A GCK IBA57 GBA2 AFG3L2 HSPB1
MARS1 ATXN3 SLC25A19 SERPING1 NAGA MME ATAD3A DCAF8 WFS1 BIN1 MCM3AP ALS2 FLRT1 ATL1 COASY TBCE SH3TC2 INS AMPD2 PNPLA6 PDX1 MFN2 STAT3 KIF1A TYMP
TTR CCT5 DNM2 ASCC1 FBLN5 MPV17 MT-ATP6 IFRD1 SYNE1 MYF6 CYP2U1 ABCC8 KLHL9 MTMR14 MPZ AARS1 GDAP1 RETREG1 POLG SLC25A4 HSPB8 RRM2B MICU1 GBE1 GLE1
MT-TE ALDH18A1
